# dynein heavy chain binding

Organism: Macaca mulatta
Source: Gene Ontology annotations
Aspect: molecular function
Evidence codes: IBA biological aspect of ancestor; IEA electronic annotation

Binding to a heavy chain of the dynein complex.

Genes annotated directly (6):
- DYNC2I1 (dynein 2 intermediate chain 1): enables, IEA
- DYNC2LI1 (dynein cytoplasmic 2 light intermediate chain 1): enables, IEA; IBA
- DYNC1LI1 (dynein cytoplasmic 1 light intermediate chain 1): enables, IBA; IEA
- TRIM58 (tripartite motif containing 58): enables, IEA
- DNALI1 (dynein axonemal light intermediate chain 1): enables, IBA; IEA
- DNAL1 (dynein axonemal light chain 1): enables, IBA; IEA

Genes annotated directly: enables, IBA (8):
- DNAI1 (dynein axonemal intermediate chain 1)
- DNAI2 (dynein axonemal intermediate chain 2)
- DNAI3 (dynein axonemal intermediate chain 3)
- DNAI4 (dynein axonemal intermediate chain 4)
- DYNC1I1 (dynein cytoplasmic 1 intermediate chain 1)
- DYNC1I2 (dynein cytoplasmic 1 intermediate chain 2)
- DYNC1LI2 (dynein cytoplasmic 1 light intermediate chain 2)
- DYNC2I2 (dynein 2 intermediate chain 2)

Identifier: GO:0045504
Parent terms: is a protein binding
